Set: Decreased Aggression Towards Male Mice MP:0003862
Species: Mus musculus
Database: Enrichr library MGI Mammalian Phenotype Level 4 2024
Set type: genes associated with a phenotype
Resource: http://www.informatics.jax.org/

Genes (16):
Apba2, Cdh2, Crebbp, Cyp19a1, Drd2, Esr1, Gad2, Gng8, Gria1, Grn, Kirrel3, Lsamp, Mc5r, Nos1, Pten, Trpc2
